# alveolar septum

Organism: Mus musculus
Source: Alliance of Genome Resources curated wild-type expression
Aspect: anatomical structure

Genes expressed here (16):
- Acta2 (actin alpha 2, smooth muscle, aorta): (TS27, immunohistochemistry) PMID:21956870
- Apoc2 (apolipoprotein C2): (TS28, RNA in situ) PMID:21059267
- Bmpr1a (bone morphogenetic protein receptor, type 1A): (TS28, immunohistochemistry) PMID:17823941
- Bmpr1b (bone morphogenetic protein receptor, type 1B): (TS28, immunohistochemistry) PMID:17823941
- Bmpr2 (bone morphogenetic protein receptor type 2): (TS28, immunohistochemistry) PMID:17823941
- Cav1 (caveolin 1, caveolae protein): (TS28, immunohistochemistry) PMID:11748292
- Eln (elastin): (TS28, RNA in situ) PMID:9374392
- Hmgn2 (high mobility group nucleosomal binding domain 2): (TS25, RNA in situ) PMID:9727833
- Lpl (lipoprotein lipase): (TS28, RNA in situ) PMID:21059267
- Matn4 (matrilin 4): (TS27, immunohistochemistry) PMID:11279097
- Mrc2 (mannose receptor, C type 2): (TS28, immunohistochemistry) PMID:18639653
- Pdgfra (platelet derived growth factor receptor, alpha polypeptide): (TS28, RNA in situ) PMID:9374392
- Smad4 (SMAD family member 4): (TS28, immunohistochemistry) PMID:17823941
- Snai1 (snail family zinc finger 1): (TS27, immunohistochemistry) PMID:16568079
- Timp2 (tissue inhibitor of metalloproteinase 2): (TS28, RNA in situ) PMID:9285822
- Vegfa (vascular endothelial growth factor A): (TS28, immunohistochemistry) PMID:10813585; (TS27, immunohistochemistry) PMID:10813585

Identifier: EMAPA:35433
Parent terms: part of alveolar system
